# regulation of defense response to virus by host (GO:0050691)

Organism: Mus musculus
Source: miEAA, GO Annotations indirect mature

microRNAs (15):
- mmu-miR-122-5p
- mmu-miR-125a-5p
- mmu-miR-146a-5p
- mmu-miR-186-5p
- mmu-miR-19b-3p
- mmu-miR-26a-5p
- mmu-miR-297a-5p
- mmu-miR-301b-3p
- mmu-miR-329-3p
- mmu-miR-362-3p
- mmu-miR-466f-3p
- mmu-miR-466i-3p
- mmu-miR-466l-3p
- mmu-miR-466m-3p
- mmu-miR-466o-3p
